Phenotype: embryonic central brain glial cell
Species: Drosophila melanogaster
Database: FlyBase phenotype annotations (phenotypic class, or the anatomical structure affected)
Description: Glial cell of the embryonic central brain.
Identifier: FBbt:00005663
Synonyms: embryonic central brain glia
Parent terms: is a CNS glial cell; is a embryonic glial cell; part of embryonic central brain
Child terms with annotated genes: embryonic basal procephalic longitudinal glial cell (1)

Genes whose perturbation gives this phenotype (4):
- Dr (Drop): Dr<Δ68> (embryonic stage 12) PMID:17038517
- vnd (ventral nervous system defective): vnd<6> (embryonic stage 12, increased number) PMID:17038517
- fkh (fork head): fkh<6> PMID:11959822
- gcm (glial cells missing): gcm<1308> PMID:25044731; gcm<G78> PMID:25044731; gcm<ΔP1> PMID:25044731
